PMC6715281 F1
Homo sapiens, Enrichr library PFOCR Pathways 2023

Study: PMC6715281
Set type: genes read from a pathway figure of a published paper
Resource: https://pfocr.wikipathways.org/

Genes (11):
- APC (APC regulator of Wnt signaling pathway)
- HIF1A (hypoxia inducible factor 1 subunit alpha)
- LRP5 (LDL receptor related protein 5)
- LRP6 (LDL receptor related protein 6)
- ROR2 (ROR family WNT receptor 2)
- RYK (receptor like tyrosine kinase)
- SOST (sclerostin)
- UNK (unk zinc finger)
- VHL (von Hippel-Lindau tumor suppressor)
- WNT3A (Wnt family member 3A)
- WNT5A (Wnt family member 5A)
